# positive regulation of integrin activation by cell surface receptor linked signal transduction

Organism: Mus musculus
Source: Gene Ontology annotations
Aspect: biological process
Evidence codes: IEA electronic annotation; ISO sequence orthology

Any process that activates or increases the frequency, rate, or extent of integrin activation by cell surface receptor linked signal transduction. This can occur by increased affinity of an integrin for its extracellular ligands.

Genes annotated directly (2):
- Cdh17 (cadherin 17): involved in, IEA; ISO
- P2ry12 (purinergic receptor P2Y, G-protein coupled 12): involved in, ISO

Identifier: GO:0033626
Synonyms: cell surface receptor linked signal transduction leading to integrin activation; cell surface receptor linked signal transduction leading to integrin complex activation
Parent terms: is a cell surface receptor signaling pathway; is a positive regulation of integrin activation
